Organism: Aspergillus nidulans FGSC A4
Source: Gene Ontology annotations
Aspect: cellular component
Evidence codes: IBA biological aspect of ancestor; IDA direct assay; IEA electronic annotation; ISS sequence or structural similarity

Genes annotated directly (8):
- ANIA_03020 (uncharacterized protein): is active in, IBA
- ANIA_07201 (S53 family peptidase): is active in, IBA
- ANIA_05860 (hexose transporter mstE): located in, IDA PMID:16418173
- ANIA_07159 (S53 family peptidase): is active in, IBA
- ecm14: located in, IEA; ISS
- avaA: is active in, IBA | located in, IEA
- ANIA_10804 (battenin family protein): is active in, IBA | located in, IEA
- npc2: is active in, IEA

Genes annotated directly: located in, IEA (7):
- ANIA_05757 (protein ckiB)
- ANIA_04684 (sterol esterase)
- ANIA_00802 (phosphatidate phosphatase PAH1)
- AN1527
- ANIA_04551 (uncharacterized protein)
- ANIA_01148 (endopolyphosphatase)
- cpyA

Further genes annotated to more specific terms (169):
ANIA_03681, ANIA_01576, ANIA_03898, ANIA_10637, ANIA_05720, ANIA_10351, ANIA_06623, ANIA_07777, ANIA_10166, ANIA_00439, ANIA_00275, ANIA_02827, acvA, ANIA_05198, ANIA_04766, ANIA_00015, ANIA_08102, ANIA_02679, atg9, ANIA_00301, ANIA_07729, ANIA_02876, ANIA_03665, ANIA_07879, ANIA_08150,
ANIA_00218, ANIA_10190, cp1, ANIA_10986, ANIA_01335, hsv2, ANIA_00571, tor, mch1, atg15, ANIA_02070, ANIA_04615, ANIA_06890, ANIA_10791, ANIA_00861, ANIA_07766, ANIA_01211, ANIA_05083, ncr1, rny1, ANIA_03472, ANIA_04235, ANIA_06544, ANIA_03088, uapA,
ANIA_11070, ANIA_01426, ANIA_05876, atg8, ANIA_01973, ANIA_11244, ANIA_04912, ANIA_00225, ANIA_06986, yvc1, pmcB, ANIA_05880, ANIA_02531, ANIA_05857, ANIA_05856, ANIA_09165, ANIA_11332, ANIA_03408, ANIA_04990, ANIA_08021, ANIA_00201, atg5, ANIA_09107, mon1, ANIA_04416,
ANIA_06127, atg22-2, ANIA_09464, ams1, ANIA_05821, atg1, ANIA_04685, acpA, ANIA_04718, pkaA, ANIA_04019, ANIA_05632, ANIA_07839, ANIA_10305, ANIA_01423, ANIA_04018, atg13, ANIA_10221, ANIA_10563, schA, ANIA_10682, ANIA_08340, ANIA_02934, ANIA_03888, sit1,
vp16, AN1412, ANIA_04477, ANIA_02053, ANIA_04941, ANIA_00953, ANIA_05088, ANIA_07314, ANIA_00110, atg12, ANIA_08701, ANIA_00831, ANIA_10407, dapB, ANIA_07173, pmcC, ANIA_08796, ANIA_01766, ANIA_02651, ANIA_05350, ANIA_10115, ANIA_04876, atg22-1, azgA, hmt1,
uapC, ANIA_05683, ANIA_07721, AN5812, ANIA_07603, ANIA_04408, ANIA_02985, ANIA_03927, ANIA_01240, ANIA_08488, ANIA_05606, pfa3, ANIA_01334, atg11, ANIA_07510, iml1, ANIA_04904, ANIA_01762, ANIA_04518, ANIA_06118, ANIA_01133, ANIA_01195, ANIA_04478, ANIA_00890, ANIA_02669,
ANIA_04925, ANIA_03168, ANIA_04645, atg18, ANIA_01481, vac8, ANIA_10849, ANIA_02418, ANIA_02903, ANIA_00471, ANIA_06232, pmcA, ANIA_11208, ANIA_02288, ANIA_10338, cps1, ANIA_01545, AN10522, ANIA_07272

GO term: vacuole
A closed structure, found only in eukaryotic cells, that is completely surrounded by unit membrane and contains liquid material. Cells contain one or several vacuoles, that may have different functions from each other. Vacuoles have a diverse array of functions. They can act as a storage organelle for nutrients or waste products, as a degradative compartment, as a cost-effective way of increasing cell size, and as a homeostatic regulator controlling both turgor pressure and pH of the cytosol.
Identifier: GO:0005773
Parent terms: is a intracellular membrane-bounded organelle; part of cytoplasm
Child terms with annotated genes: storage vacuole (121); lytic vacuole (123); vacuolar membrane (135); vacuolar lumen (10); autophagosome (9)
